Gene set: MAP kinase phosphatase activity (GO:0033549)
Species: Danio rerio
Database: FishEnrichr library GO Molecular Function 2018
Set type: genes annotated to a Gene Ontology molecular function

Genes (12):
dusp6, dusp1, si:ch211-195b15, dusp5, dusp2, dusp16, dusp8a, dusp7, dusp8b, dusp3b, dusp3a, dusp4
